forebrain development
Rattus norvegicus, Gene Ontology annotations

The process whose specific outcome is the progression of the forebrain over time, from its formation to the mature structure. The forebrain is the anterior of the three primary divisions of the developing chordate brain or the corresponding part of the adult brain (in vertebrates, includes especially the cerebral hemispheres, the thalamus, and the hypothalamus and especially in higher vertebrates is the main control center for sensory and associative information processing, visceral functions, and voluntary motor functions).

Identifier: GO:0030900
Synonyms: prosencephalon development
Parent terms: is a animal gross anatomical part developmental process; part of brain development
Child terms with annotated genes: diencephalon development (107); telencephalon development (422); limbic system development (187); cell proliferation in forebrain (41); forebrain regionalization (27); forebrain generation of neurons (91); forebrain cell migration (77); forebrain astrocyte differentiation (2); forebrain morphogenesis (18)
Aspect: biological process
Further genes annotated only to more specific terms: 478
Evidence codes: IBA biological aspect of ancestor; IEA electronic annotation; IEP expression pattern; IMP mutant phenotype; ISO sequence orthology; ISS sequence or structural similarity

Genes annotated directly (29):
- Foxp2 (forkhead box P2): involved in, IEP PMID:12815709
- Sstr3 (somatostatin receptor 3): involved in, IEP PMID:10805921
- Zeb1 (zinc finger E-box binding homeobox 1): involved in, IEP PMID:11731009
- Pcdh9 (protocadherin 9): involved in, IEP PMID:17614211
- Sstr2 (somatostatin receptor 2): involved in, IEP PMID:10805921
- Drd2 (dopamine receptor D2): involved in, IMP PMID:17175142
- Cnp (2',3'-cyclic nucleotide 3' phosphodiesterase): involved in, IEP PMID:16876328
- Vax2 (ventral anterior homeobox 2): involved in, ISS; ISO
- Neurog1 (neurogenin 1): involved in, IBA
- Dnajb1 (DnaJ heat shock protein family (Hsp40) member B1): involved in, IEP PMID:9878698
- Myo1d (myosin ID): involved in, IEP PMID:8034741
- Hesx1 (HESX homeobox 1): acts upstream of or within, ISO | involved in, IEA
- Ogt (O-linked N-acetylglucosamine (GlcNAc) transferase): involved in, IEP PMID:22928023
- Sstr1 (somatostatin receptor 1): involved in, IEP PMID:10805921
- Foxp1 (forkhead box P1): involved in, IEP PMID:18561326
- Chrd (chordin): acts upstream of or within, ISO | involved in, ISO
- Ppargc1a (PPARG coactivator 1 alpha): involved in, IEP PMID:17335037
- Draxin (dorsal inhibitory axon guidance protein): involved in, IEA; ISO
- Pax6 (paired box 6): acts upstream of or within, ISO | involved in, IBA
- Sstr4 (somatostatin receptor 4): involved in, IEP PMID:10805921
- Shh (sonic hedgehog signaling molecule): acts upstream of or within, ISO | involved in, ISS
- Hspa8 (heat shock protein family A (Hsp70) member 8): involved in, IEP PMID:9878698
- Gnao1 (G protein subunit alpha o1): involved in, IEP PMID:8746812
- Nog (noggin): involved in, IEP PMID:14643011; ISO
- Ccr5 (C-C motif chemokine receptor 5): involved in, IEP PMID:16516309
- Neurog3 (neurogenin 3): involved in, IEP PMID:9130143
- Gli3 (GLI family zinc finger 3): acts upstream of or within, ISO | involved in, IEA
- Kcnc4 (potassium voltage-gated channel subfamily C member 4): involved in, IEP PMID:22473424; IEA
- Pax4 (paired box 4): involved in, IBA

Genes annotated directly: involved in, ISO (9):
Zic1, Tyrobp, Zic3, Gpr161, Sox2, Itgam, Rac1, Nkx2-1, Kdm2b

Genes annotated directly: acts upstream of or within, ISO (71):
Pou3f1, Nde1, Ctnnb1, Lrp6, Arid1a, Prkg1, Setd2, Ttc21b, Notch1, Ift88, Ndst1, Nfix, Tp73, Lrp2, Emx2, Nfib, Otx1, Srf, Numbl, Dlc1, Mrtfa, Nr2f1, Top2b, Mecom, Ncor2,
Zic5, Gsc, Src, E2f1, Dkk1, Fezf1, Kif3a, Aplp1, Aldh1a2, Arhgap35, Otx2, Smarca4, Apaf1, Ikzf1, Mrtfb, Dclk1, Msx1, Foxg1, Sox1, Rfx4, Numb, Twsg1, Psen2, Cdk5, Htra2,
Frs2, Atrx, Notch3, Fezf2, Mapk8ip3, Stil, Sox3, Reln, Fgfr3, Dync2h1, Nr2f2, Neurog2, App, Arx, Fyn, Aplp2, Ttbk2, Cckar, Hhex, Bmp4, Psen1

Genes annotated directly: involved in, IEA (8):
Pafah1b1, Gli2, Kcnc2, Plxna1, Kcnc1, Kcnc3, Gli1, Kdm1a
